Pathway: monoterpenoid biosynthetic pathway
Species: Rattus norvegicus
Database: Rat Genome Database Pathway Ontology annotations
Description: Those metabolic reactions involved in the synthesis of monoterpenoids. Terpenoids are a large class of naturally-occurring organic chemicals. They are derived from five-carbon units and are modified in manifold ways.
Identifier: PW:0000166
Parent terms: is a terpenoid biosynthetic pathway
Evidence codes: IEA electronic annotation

Genes annotated directly: IEA from KEGG (21):
Aox1, Aox2, Bst1, Cd38, Enpp1, Enpp3, Nadk, Nadsyn1, Nampt, Naprt, Nmnat1, Nmnat2, Nnmt, Nnt, Nt5c1a, Nt5c1b, Nt5c3a, Nt5e, Nt5m, Nudt12, Qprt
